Disease: AIDS Dementia Complex
Species: Homo sapiens
Database: Rat Genome Database disease ontology annotations
Description: A neurologic condition associated with the ACQUIRED IMMUNODEFICIENCY SYNDROME and characterized by impaired concentration and memory, slowness of hand movements, ATAXIA, incontinence, apathy, and gait difficulties associated with HIV-1 viral infection of the central nervous system. Pathologic examination of the brain reveals white matter rarefaction, perivascular infiltrates of lymphocytes, foamy macrophages, and multinucleated giant cells. (From Adams et al., Principles of Neurology, 6th ed, pp760-1; N Engl J Med, 1995 Apr 6;332(14):934-40)
Identifier: DOID:9004086
Synonyms: Acquired-Immune Deficiency Syndrome Dementia Complex; AIDS dementia; AIDS Encephalopathies; AIDS Encephalopathy; AIDS Related Dementia Complex; HAND
Parent terms: is a dementia; is a acquired immunodeficiency syndrome
Evidence codes: EXP inferred from experiment; IDA direct assay; IEP expression pattern; ISO sequence orthology

Genes annotated directly (11):
- ADRB2 (adrenoceptor beta 2): EXP from CTD PMID:27400929
- NPY (neuropeptide Y): severity, IEP PMID:8815163
- INSR (insulin receptor): severity, IEP PMID:22629383
- NEFL (neurofilament light chain): IEP PMID:27400930; IEP PMID:30105502
- GC (GC vitamin D binding protein): IEP PMID:17929958
- OPRM1 (opioid receptor mu 1): EXP from CTD PMID:27400929
- EPO (erythropoietin): treatment, IDA PMID:20818790
- IRS1 (insulin receptor substrate 1): severity, IDA PMID:22629383
- SLC6A4 (solute carrier family 6 member 4): ISO PMID:25404050
- IL1B (interleukin 1 beta): ISO PMID:17678975
- PDGFB (platelet derived growth factor subunit B): IEP PMID:21368226
